# nuclear euchromatin

Organism: Homo sapiens
Source: Harmonizome dataset COMPARTMENTS Curated Protein Localization Evidence Scores
Set type: cellular component
Association: protein-cellular component associations by integrating evidence from manual literature curation
Measurement: association by literature curation

The dispersed less dense form of chromatin in the interphase nucleus. It exists in at least two forms, a some being in the form of transcriptionally active chromatin which is the least condensed, while the rest is inactive euchromatin which is more condensed than active chromatin but less condensed than heterochromatin. (Gene Ontology, GO_0005719)

Genes (21):
- RBMXL1 (RBMX like 1)
- RBMX (RNA binding motif protein X-linked)
- SIRT1 (sirtuin 1)
- CBX3 (chromobox 3)
- RUVBL2 (RuvB like AAA ATPase 2)
- NSMF (NMDA receptor synaptonuclear signaling and neuronal migration factor)
- H1-3 (H1.3 linker histone, cluster member)
- H1-0 (H1.0 linker histone)
- NR1H4 (nuclear receptor subfamily 1 group H member 4)
- TBP (TATA-box binding protein)
- CREB1 (cAMP responsive element binding protein 1)
- H3-5 (H3.5 histone)
- JUN (Jun proto-oncogene, AP-1 transcription factor subunit)
- H1-1 (H1.1 linker histone, cluster member)
- H1-2 (H1.2 linker histone, cluster member)
- H2AZ1 (H2A.Z variant histone 1)
- ALKBH1 (alkB homolog 1, histone H2A dioxygenase)
- PRDX1 (peroxiredoxin 1)
- TRIM28 (tripartite motif containing 28)
- TRIM24 (tripartite motif containing 24)
- SMARCA4 (SWI/SNF related BAF chromatin remodeling complex subunit ATPase 4)
